DMAP1-associated complex
Homo sapiens, Harmonizome dataset CORUM Protein Complexes

Link: http://mips.helmholtz-muenchen.de/genre/proj/corum/complexdetails.html?id=799
Set type: protein complex
Association: protein-protein complex associations from curated complexes
Measurement: association by literature curation

Genes (10):
EP400, TRRAP, VPS72, EPC1, RUVBL2, ACTL6A, RUVBL1, BRD8, SRCAP, DMAP1
